# Maz (MYC-associated zinc finger protein (purine-binding transcription factor))

Organism: Mus musculus
Source: DoRothEA
Confidence scale: A (highest, curated) to E (lowest, predicted from motifs or co-expression)

Confidence C, positive mode of regulation (70):
- Acap3 (ArfGAP with coiled-coil, ankyrin repeat and PH domains 3)
- Actn1 (actinin, alpha 1)
- Agpat3 (1-acylglycerol-3-phosphate O-acyltransferase 3)
- Agrn (agrin)
- Ahdc1 (AT hook, DNA binding motif, containing 1)
- Ap3d1 (adaptor-related protein complex 3, delta 1 subunit)
- Arap1 (ArfGAP with RhoGAP domain, ankyrin repeat and PH domain 1)
- Arid1a (AT-rich interaction domain 1A)
- Bcar1 (breast cancer anti-estrogen resistance 1)
- Cabin1 (calcineurin binding protein 1)
- Cacna1a (calcium channel, voltage-dependent, P/Q type, alpha 1A subunit)
- Ccdc97 (coiled-coil domain containing 97)
- Clip2 (CAP-GLY domain containing linker protein 2)
- Col1a1 (collagen, type I, alpha 1)
- Crtc1 (CREB regulated transcription coactivator 1)
- Csk (c-src tyrosine kinase)
- Ctdsp1 (CTD small phosphatase 1)
- Dgkz (diacylglycerol kinase zeta)
- Dvl1 (dishevelled segment polarity protein 1)
- Epb41l1 (erythrocyte membrane protein band 4.1 like 1)
- Fbxl19 (F-box and leucine-rich repeat protein 19)
- Git1 (GIT ArfGAP 1)
- Gpr137 (G protein-coupled receptor 137)
- Gse1 (genetic suppressor element 1, coiled-coil protein)
- Hnrnpf (heterogeneous nuclear ribonucleoprotein F)
- Irf2bp1 (interferon regulatory factor 2 binding protein 1)
- Kctd15 (potassium channel tetramerisation domain containing 15)
- Kctd2 (potassium channel tetramerisation domain containing 2)
- Kdm2b (lysine (K)-specific demethylase 2B)
- Klf16 (Kruppel-like transcription factor 16)
- Lasp1 (LIM and SH3 protein 1)
- Mapkapk3 (mitogen-activated protein kinase-activated protein kinase 3)
- Mark2 (MAP/microtubule affinity regulating kinase 2)
- Med16 (mediator complex subunit 16)
- Mfsd12 (major facilitator superfamily domain containing 12)
- Mllt1 (myeloid/lymphoid or mixed-lineage leukemia; translocated to, 1)
- Mmp1a (matrix metallopeptidase 1a (interstitial collagenase))
- Mmp1b (matrix metallopeptidase 1b (interstitial collagenase))
- Mnt (max binding protein)
- Msi2 (musashi RNA-binding protein 2)
- Myc (Myc proto-oncogene, bHLH transcription factor)
- Mylk (myosin, light polypeptide kinase)
- Ncor2 (nuclear receptor co-repressor 2)
- Nfia (nuclear factor I/A)
- Nosip (nitric oxide synthase interacting protein)
- Palm (paralemmin)
- Pdxk (pyridoxal (pyridoxine, vitamin B6) kinase)
- Plxnb2 (plexin B2)
- Ppfia3 (protein tyrosine phosphatase, receptor type, f polypeptide (PTPRF), interacting protein (liprin), alpha 3)
- Ppp1r9b (protein phosphatase 1, regulatory subunit 9B)
- Prpf31 (pre-mRNA processing factor 31)
- Prr12 (proline rich 12)
- Ptpa (protein phosphatase 2 protein activator)
- Rnf220 (ring finger protein 220)
- Serpinh1 (serine (or cysteine) peptidase inhibitor, clade H, member 1)
- Slc4a2 (solute carrier family 4 (anion exchanger), member 2)
- Sox12 (SRY (sex determining region Y)-box 12)
- Srcin1 (SRC kinase signaling inhibitor 1)
- Ssbp4 (single stranded DNA binding protein 4)
- St3gal2 (ST3 beta-galactoside alpha-2,3-sialyltransferase 2)
- Stat6 (signal transducer and activator of transcription 6)
- Stk10 (serine/threonine kinase 10)
- Stk11 (serine/threonine kinase 11)
- Stk32c (serine/threonine kinase 32C)
- Syngap1 (synaptic Ras GTPase activating protein 1 homolog (rat))
- Tacc3 (transforming, acidic coiled-coil containing protein 3)
- Tcf3 (transcription factor 3)
- Trim47 (tripartite motif-containing 47)
- Ubtf (upstream binding transcription factor, RNA polymerase I)
- Zbtb7a (zinc finger and BTB domain containing 7a)
